GO term: chemokine (C-C motif) ligand 5 binding
Species: Bos taurus
Database: Gene Ontology annotations
Description: Binding to chemokine (C-C motif) ligand 5.
Identifier: GO:0071791
Synonyms: CCL5 binding; RANTES binding; Regulated upon Activation, Normal T-cell Expressed, and Secreted binding
Parent terms: is a C-C chemokine binding
Aspect: molecular function
Evidence codes: IBA biological aspect of ancestor; IEA electronic annotation

Genes annotated directly (2):
- CCR5 (C-C motif chemokine receptor 5): enables, IBA; IEA
- LOC529196 (C-C chemokine receptor type 1-like): enables, IBA
